# extrinsic component of mitochondrial inner membrane

Organism: Drosophila melanogaster
Source: Gene Ontology annotations
Aspect: cellular component
Evidence codes: IEA electronic annotation; ISS sequence or structural similarity; NAS non-traceable author statement

The component of mitochondrial inner membrane consisting of gene products and protein complexes that are loosely bound to one of its surfaces, but not integrated into the hydrophobic region.

Genes annotated directly (6):
- Coq3 (Coenzyme Q3): is active in, NAS PMID:25126050; ISS | located in, IEA
- Coq4 (Coenzyme Q4): located in, IEA
- Coq5 (Coenzyme Q5): is active in, NAS PMID:25126050 | located in, IEA
- Coq6 (Coenzyme Q6): located in, IEA
- Coq7 (Coenzyme Q7): is active in, ISS | located in, IEA
- Coq8 (Coenzyme Q8): is active in, ISS

Identifier: GO:0031314
Parent terms: is a extrinsic component of organelle membrane; part of mitochondrial inner membrane
